# Fibrosarcoma

Organism: Homo sapiens
Source: Orphanet rare diseases and associated genes

Associated genes (2):
- NTRK3 (neurotrophic receptor tyrosine kinase 3): part of a fusion gene
- ETV6 (ETS variant transcription factor 6): part of a fusion gene

Identifier: ORPHA:2030
Parent terms: is a Bone sarcoma; is a Soft tissue sarcoma; is a Pediatric bone cancer; is a Pediatric soft tissue sarcoma
